Organism: Homo sapiens
Source: Alliance of Genome Resources disease annotations
Evidence codes: IAGP association of genotype and phenotype; IEA electronic annotation

Associated genes (1):
- ACADS: implicated via orthology, IEA based on Acads (Mmu) | implicated, IAGP

Disease: short chain acyl-CoA dehydrogenase deficiency
A lipid metabolism disorder that is characterized by deficiency of the enzyme short chain acyl-CoA dehydrogenase that results in the inability to convert short chain fatty acids.
Identifier: DOID:0080154
Synonyms: ACADSD; ACADS deficiency; Acyl-Coa dehydrogenase, short-chain, deficiency of; Deficiency of Butyryl-Coa Dehydrogenase; Lipid-Storage Myopathy Secondary to Short-Chain Acyl-Coa Dehydrogenase Deficiency; SCADD
Parent terms: is a lipid metabolism disorder
